Transcription factor: THAP10 (THAP domain containing 10)
Species: Homo sapiens
Database: ChEA3 tissue library, retina
Content: genes co-expressed with the factor in samples of this tissue

Co-expressed genes (300):
NRIP3, RNF6, TUSC2, VDAC1, GOT1, FXR2, LIN7B, IDH3A, TCEAL6, MPP1, SNCB, PPP1R3F, MARCHF9, RASGRF1, NIPAL3, ARR3, GNAZ, GHITM, HCN1, CPNE6, SNAP25, VOPP1, SYNDIG1L, BORCS6, DNER,
ARL3, PDE6G, MAP7D2, GPR158, TCEAL3, SNPH, PVALB, SMIM45, SMIM29, FAIM2, ANKRD34A, CALY, ZFYVE28, BID, TPRG1L, DYNC1I1, SH3GL2, SAMD8, TSPAN7, IDI2, ABHD8, RCAN2, UBE2QL1, ABHD10, CNRIP1,
DRD1, PTPRN, RTBDN, CDS1, SLC25A4, CIPC, ALDOC, NAPB, HK1, LRTM1, NSF, PANX2, ADD1, NDRG4, C15orf61, RPS19BP1, SYNGR3, PACSIN1, SLC32A1, ASPHD2, ACHE, ATP6V1H, KLC2, MXRA7, ENO2,
CAMK2N2, NEBL, PGM2, ASPDH, NPTN, SPOCK2, PCSK1N, CAMK2G, PINK1, CLMB, PRKAR1B, TAFA3, MT3, RAB3A, SULT4A1, PCMT1, CEP170B, BEX5, FRMPD4, GUCA1C, AMMECR1, FBXL15, RTN4RL1, ZNF787, ADRB1,
GUCY1B1, INPP5A, DNAJC6, EFR3A, HIRIP3, COPS8, ANKRD33, PIP4P1, GABRG2, DTNBP1, AMIGO1, STX1B, AGPAT3, TLE5, MAPK8IP3, SLC6A1, OPN1LW, TRAC, CAMK2D, VPS37C, C1QL2, CAMK1D, EPDR1, SUSD4, MAP1A,
SLC24A2, AP3M2, VPS37A, KLHL11, GABRR1, NRTN, PDZD8, RABGEF1, CLEC2L, INPP5J, MBNL2, CFC1, CAMTA1, C1QL1, ATXN1, AMACR, IFI27L2, YPEL3, EPHB6, OPN1MW3, PITPNM2, NEURL1, BBOF1, GABARAPL2, OR13J1,
STK35, STXBP1, OPN1SW, SLC25A22, CBX4, NXPH3, TMEM59L, NME1-NME2, SNAP91, RAP1GAP2, CEP120, ICMT, HABP4, MCF2, MAP4K1, NECAP1, SCRN1, COX7A1, RGS9BP, GNAT1, SLC24A1, RDH8, POU6F1, CCDC85A, MYO5A,
CDIP1, CNST, SCAMP5, GNB5, SYNGR1, DNAJC27, TMCC2, SPEF1, FAM120B, ATP6V1E1, PRR35, MAP4, YWHAH, GAREM1, ATP8A2, LGALSL, ECE2, RDH12, PPP1R7, REEP6, MYL4, BCL2L2, ROGDI, MPC2, MAK,
PLEKHB1, PPP2R5B, HPCAL4, VSNL1, ASB8, CYGB, PFKP, C2CD2, TCEAL2, EID2, POLE4, RIMKLA, HAGH, NDUFV2, NEFH, FNDC4, FGF12, HS6ST3, CABP4, SYN2, C19orf81, RP11-554D14.4, KCNA1, TOMM40L, CNNM1,
ZFR2, PWWP2A, CALB2, C6orf120, TRBC2, EIF4E1B, MAP1LC3A, TMEM61, CEND1, ATP6V1B2, GUCA1A, SELENOT, SELENOS, LBHD1, ZNF385A, SPINK4, PRCD, HLF, SNTB2, VAMP1, SPTSSB, HIGD1A, PRKCA, KLC1, RETREG3,
ESRRB, ESPN, RPP25, SPOCK3, B4GAT1, LGI3, PPP3CC, PCP4L1, BCAN, ATP5IF1, WIF1, ABHD6, RP5-1187M17.10, RNF157, KRT222, VPS35, ABCG4, CNGB1, ZNF41, AMPH, DMTN, CDKN2D, UBE2M, RAB18, OSBP2,
GP1BB, CCR10, PCSK2, TRNP1, CPLX1, PLEKHB2, USP2, SCN1B, ACOT7, AKAP11, CH17-128G5.1, GBA2, SPAG7, OXR1, NUDC, ENOPH1, SLC45A1, NGB, GRM1, JDP2, PNMA8B, PXDNL, ATP13A2, GOLGA2P1, RP11-169I9.2
